Organism: Homo sapiens
Source: miEAA, miRPathDB Reactome mature

microRNAs (2):
hsa-miR-1276, hsa-miR-4301

microRNA set: Negative regulation of NMDA receptor-mediated neuronal transmission
